Organism: Homo sapiens
Source: CellMarker 2.0
Tissue: Brain
Condition: Glioblastoma

Marker genes (21):
- ALDH1A1 (aldehyde dehydrogenase 1 family member A1): experiment (PMID 34188250)
- ASCL1 (achaete-scute family bHLH transcription factor 1): experiment (PMID 30538287)
- CADM1 (cell adhesion molecule 1): experiment (PMID 27354342)
- CD44 (CD44 molecule (IN blood group)): experiment (PMID 31901251, 33499924, 34235925)
- CLCC1 (chloride channel CLIC like 1): experiment (PMID 27354342)
- FUT4 (fucosyltransferase 4): reported as CD15; experiment (PMID 26237571, 31901251, 34235925)
- GD2: experiment (PMID 25806121)
- HMOX1 (heme oxygenase 1): experiment (PMID 27354342)
- Musashi-1: review (PMID 25940879)
- NANOG (Nanog homeobox): experiment (PMID 27468969)
- NES (nestin): experiment (PMID 35459228)
- Nestin: experiment (PMID 24732116, 31534165, 34235925); review (PMID 25940879)
- OLIG2 (oligodendrocyte transcription factor 2): experiment (PMID 34964899)
- POU3F2 (POU class 3 homeobox 2): experiment (PMID 34964899)
- POU5F1 (POU class 5 homeobox 1): reported as OCT4; experiment (PMID 31534165, 34235925)
- PROM1 (prominin 1): reported as CD133; experiment (PMID 24732116, 26237571, 27306825, 27468969, 29492900, 31901251, 34188250, 34235925); review (PMID 25940879)
- SCAMP3 (secretory carrier membrane protein 3): experiment (PMID 27354342)
- SLC16A1 (solute carrier family 16 member 1): experiment (PMID 27354342)
- SOX2 (SRY-box transcription factor 2): experiment (PMID 34235925)
- THY1 (Thy-1 cell surface antigen): reported as CD90; experiment (PMID 25806121)
- ZNF117 (zinc finger protein 117): experiment (PMID 35459228)

Cell type: Cancer stem cell, Brain, Glioblastoma
Papers: A novel berbamine derivative inhibits cell viability and induces apoptosis in cancer stem-like cells of human glioblastoma, via up-regulation of miRNA-4284 and JNK/AP-1 signaling. PloS one 2014 (PMID 24732116) | Glioblastoma specific antigens, GD2 and CD90, are not involved in cancer stemness. Anatomy & cell biology 2015 (PMID 25806121) | Nestin as a marker of cancer stem cells. Cancer science 2015 (PMID 25940879) | Culture and Isolation of Brain Tumor Initiating Cells. Current protocols in stem cell biology 2015 (PMID 26237571) | Analysis of dysregulated long non-coding RNA expressions in glioblastoma cells. Gene 2016 (PMID 27306825) | TGFbeta-Responsive HMOX1 Expression Is Associated with Stemness and Invasion in Glioblastoma Multiforme. Stem cells (Dayton, Ohio) 2016 (PMID 27354342) | Apigenin Inhibits Cancer Stem Cell-Like Phenotypes in Human Glioblastoma Cells via Suppression of c-Met Signaling. Phytotherapy research : PTR 2016 (PMID 27468969) | A HIF-independent, CD133-mediated mechanism of cisplatin resistance in glioblastoma cells. Cellular oncology (Dordrecht) 2018 (PMID 29492900)
